Myotube
Homo sapiens, Enrichr library Jensen TISSUES

Set type: genes or proteins expressed in a tissue or cell type
Resource: http://tissues.jensenlab.org/

Genes (103):
- ACHE (acetylcholinesterase (Yt blood group))
- ACTC1 (actin alpha cardiac muscle 1)
- ADAM12 (ADAM metallopeptidase domain 12)
- ADIPOQ (adiponectin, C1Q and collagen domain containing)
- AGRN (agrin)
- AKIRIN1 (akirin 1)
- AKT1 (AKT serine/threonine kinase 1)
- ANO5 (anoctamin 5)
- ATIC (5-aminoimidazole-4-carboxamide ribonucleotide formyltransferase/IMP cyclohydrolase)
- BAG2 (BAG cochaperone 2)
- CACNA1S (calcium voltage-gated channel subunit alpha1 S)
- CAPN3 (calpain 3)
- CAV3 (caveolin 3)
- CDH17 (cadherin 17)
- CDON (cell adhesion associated, oncogene regulated)
- CHL1 (cell adhesion molecule L1 like)
- CHRNA4 (cholinergic receptor nicotinic alpha 4 subunit)
- CKM (creatine kinase, M-type)
- COX4I1 (cytochrome c oxidase subunit 4I1)
- DAG1 (dystroglycan 1)
- DCD (dermcidin)
- DMD (dystrophin)
- DOK7 (docking protein 7)
- DUX4 (double homeobox 4)
- DUX4L5 (double homeobox 4 like 5 (pseudogene))
- DYSF (dysferlin)
- E7EN36
- EIF4EBP1 (eukaryotic translation initiation factor 4E binding protein 1)
- ENO3 (enolase 3)
- FBXO32 (F-box protein 32)
- FGF2 (fibroblast growth factor 2)
- FOXO1 (forkhead box O1)
- FOXO3 (forkhead box O3)
- FRG2 (FSHD region gene 2)
- IGF1 (insulin like growth factor 1)
- IGF2 (insulin like growth factor 2)
- IL6 (interleukin 6)
- INS (insulin)
- IRS1 (insulin receptor substrate 1)
- IRS2 (insulin receptor substrate 2)
- LAMA2 (laminin subunit alpha 2)
- MAPK3 (mitogen-activated protein kinase 3)
- MAPK8 (mitogen-activated protein kinase 8)
- MEF2A (myocyte enhancer factor 2A)
- MEF2C (myocyte enhancer factor 2C)
- MEF2D (myocyte enhancer factor 2D)
- MIR206 (microRNA 206)
- MSTN (myostatin)
- MTM1 (myotubularin 1)
- MTOR (mechanistic target of rapamycin kinase)
- MUSK (muscle associated receptor tyrosine kinase)
- MYC (MYC proto-oncogene, bHLH transcription factor)
- MYF5 (myogenic factor 5)
- MYF6 (myogenic factor 6)
- MYH1 (myosin heavy chain 1)
- MYH2 (myosin heavy chain 2)
- MYH3 (myosin heavy chain 3)
- MYH4 (myosin heavy chain 4)
- MYH6 (myosin heavy chain 6)
- MYL1 (myosin light chain 1)
- MYOD1 (myogenic differentiation 1)
- MYOF (myoferlin)
- MYOG (myogenin)
- MYRF (myelin regulatory factor)
- NEB (nebulin)
- PAX3 (paired box 3)
- PAX7 (paired box 7)
- PDK4 (pyruvate dehydrogenase kinase 4)
- PERM1 (PPARGC1 and ESRR induced regulator, muscle 1)
- PLPP7 (phospholipid phosphatase 7 (inactive))
- PPARD (peroxisome proliferator activated receptor delta)
- PPARG (peroxisome proliferator activated receptor gamma)
- PPARGC1A (PPARG coactivator 1 alpha)
- PTPN1 (protein tyrosine phosphatase non-receptor type 1)
- QDPR (quinoid dihydropteridine reductase)
- RAPSN (receptor associated protein of the synapse)
- RPS6KB1 (ribosomal protein S6 kinase B1)
- RYR1 (ryanodine receptor 1)
- RYR3 (ryanodine receptor 3)
- SGCA (sarcoglycan alpha)
- SIRT1 (sirtuin 1)
- SLC27A1 (solute carrier family 27 member 1)
- SLC27A6 (solute carrier family 27 member 6)
- SLC2A1 (solute carrier family 2 member 1)
- SLC2A14 (solute carrier family 2 member 14)
- SLC2A3 (solute carrier family 2 member 3)
- SLC2A4 (solute carrier family 2 member 4)
- SRC (SRC proto-oncogene, non-receptor tyrosine kinase)
- SRF (serum response factor)
- STIM1 (stromal interaction molecule 1)
- STK11 (serine/threonine kinase 11)
- TAF3 (TATA-box binding protein associated factor 3)
- TBC1D4 (TBC1 domain family member 4)
- TNF (tumor necrosis factor)
- TPM2 (tropomyosin 2)
- TRDN (triadin)
- TRIM63 (tripartite motif containing 63)
- TTN (titin)
- UCP3 (uncoupling protein 3)
- UTRN (utrophin)
- VCL (vinculin)
- XK (X-linked Kx blood group antigen, Kell and VPS13A binding protein)
- YIPF1 (Yip1 domain family member 1)
